Rab protein signal transduction
Bos taurus, Gene Ontology annotations

An intracellular signaling cassette in which a small monomeric GTPase of the Rab subfamily relays a signal.

Identifier: GO:0032482
Parent terms: is a small GTPase-mediated signal transduction
Aspect: biological process
Evidence codes: IEA electronic annotation; IMP mutant phenotype

Genes annotated directly (1):
- GDI1 (GDP dissociation inhibitor 1): involved in, IMP PMID:8609986

Genes annotated directly: involved in, IEA (12):
- RAB12 (RAB12, member RAS oncogene family)
- RAB15 (RAB15, member RAS oncogene family)
- RAB21 (RAB21, member RAS oncogene family)
- RAB30 (RAB30, member RAS oncogene family)
- RAB33A (RAB33A, member RAS oncogene family)
- RAB33B (RAB33B, member RAS oncogene family)
- RAB39A (RAB39A, member RAS oncogene family)
- RAB39B (RAB39B, member RAS oncogene family)
- RAB4A (RAB4A, member RAS oncogene family)
- RAB4B (RAB4B, member RAS oncogene family)
- RAB9A (RAB9A, member RAS oncogene family)
- RAB9B (RAB9B, member RAS oncogene family)
